microRNA set: CDK2AP2
Species: Homo sapiens
Database: miEAA, miRTarBase mature

microRNAs (18):
- hsa-miR-1193
- hsa-miR-130a-3p
- hsa-miR-130b-3p
- hsa-miR-2392
- hsa-miR-26b-5p
- hsa-miR-301a-3p
- hsa-miR-301b-3p
- hsa-miR-320a-3p
- hsa-miR-3666
- hsa-miR-4295
- hsa-miR-4436a
- hsa-miR-454-3p
- hsa-miR-4700-3p
- hsa-miR-5000-3p
- hsa-miR-671-5p
- hsa-miR-6840-3p
- hsa-miR-8069
- hsa-miR-891b
